# autosomal dominant autoinflammation, panniculitis, and dermatosis syndrome

Organism: Xenopus tropicalis
Source: Alliance of Genome Resources disease annotations
Evidence codes: IEA electronic annotation

An autoinflammation, panniculitis, and dermatosis syndrome characterized by the onset of autoinflammatory features in infancy, including fever, aseptic skin lesions, panniculitis, and poor wound healing that has material basis in heterozygous dominant-negative mutation in the OTULIN gene on chromosome 5p15.

Associated genes (1):
- otulin (OTU deubiquitinase with linear linkage specificity): implicated via orthology, IEA based on OTULIN (Hsa)

Identifier: DOID:0061169
Parent terms: is a autosomal dominant disease; is a autoinflammation, panniculitis, and dermatosis syndrome
